termination of RNA polymerase I transcription
Gallus gallus, Gene Ontology annotations

A transcription termination process that completes the production of a ribosomal RNA transcript. RNAP I termination requires binding of a terminator protein to specific sequences downstream of the transcription unit.

Identifier: GO:0006363
Synonyms: RNA polymerase I transcription termination; transcription termination from Pol I promoter; transcription termination from RNA polymerase I promoter
Parent terms: is a DNA-templated transcription termination; part of transcription by RNA polymerase I
Aspect: biological process
Evidence codes: IBA biological aspect of ancestor; IEA electronic annotation

Genes annotated directly (2):
- PTRF (polymerase I and transcript release factor): involved in, IBA; IEA
- TTF1 (transcription termination factor 1): involved in, IBA
